negative regulation of neutrophil chemotaxis
Homo sapiens, Gene Ontology annotations

Any process that decreases the frequency, rate, or extent of neutrophil chemotaxis. Neutrophil chemotaxis is the directed movement of a neutrophil cell, the most numerous polymorphonuclear leukocyte found in the blood, in response to an external stimulus, usually an infection or wounding.

Identifier: GO:0090024
Parent terms: is a negative regulation of granulocyte chemotaxis; is a regulation of neutrophil chemotaxis; is a negative regulation of neutrophil migration
Regulates: negatively regulates neutrophil chemotaxis
Aspect: biological process
Evidence codes: IDA direct assay; IMP mutant phenotype; ISS sequence or structural similarity

Genes annotated directly (5):
- MIR223 (microRNA 223): involved in, ISS
- DPP4 (dipeptidyl peptidase 4): involved in, IMP PMID:23677473
- TNFAIP6 (TNF alpha induced protein 6): involved in, IDA PMID:24501198
- SLIT2 (slit guidance ligand 2): involved in, IDA PMID:19759280
- C5AR2 (complement C5a receptor 2): involved in, IMP PMID:16204243
